Vinorelbine Action Pathway
Mus musculus, SMPDB, Enrichment Map gene sets

Identifier: SMP0000439
Note: members projected from human orthologs

Genes (10):
Abcc2, Abcc1, Abcb1a, Abcc3, Cdkn1a, Abcc10, Trp53, Tuba1b, Tubb1, Cyp3a16
